# positive regulation of B cell activation (GO:0050871)

Organism: Mus musculus
Source: miEAA, GO Annotations indirect mature

microRNAs (21):
- mmu-miR-146a-5p
- mmu-miR-466o-3p
- mmu-miR-301b-3p
- mmu-miR-425-5p
- mmu-miR-30e-5p
- mmu-miR-541-5p
- mmu-miR-466c-3p
- mmu-miR-466b-3p
- mmu-miR-410-5p
- mmu-miR-139-5p
- mmu-miR-223-3p
- mmu-miR-142a-3p
- mmu-miR-466p-3p
- mmu-miR-466m-3p
- mmu-miR-181b-5p
- mmu-miR-21a-5p
- mmu-miR-5098
- mmu-let-7i-5p
- mmu-miR-98-5p
- mmu-miR-582-5p
- mmu-miR-124-3p
